trans-Golgi network membrane
Drosophila melanogaster, Gene Ontology annotations

The lipid bilayer surrounding any of the compartments that make up the trans-Golgi network.

Identifier: GO:0032588
Synonyms: trans Golgi network membrane
Parent terms: is a organelle membrane; part of trans-Golgi network
Aspect: cellular component
Evidence codes: IBA biological aspect of ancestor; IDA direct assay; IEA electronic annotation; ISS sequence or structural similarity

Genes annotated directly (5):
- Afti (Aftiphilin): is active in, IBA | located in, IDA PMID:22389401; IEA
- Arfip (Arfaptin): is active in, IBA | located in, ISS; IEA
- CG15743 (uncharacterized protein): located in, ISS
- Golgin245 (Golgin-245): is active in, IDA PMID:36103876
- Tmf (TATA element modulatory factor): is active in, IDA PMID:36103876

Genes annotated directly: is active in, IBA (4):
CG13784, Nhe1, PICK1, Scamp
